Phenotype: abnormal Golgi apparatus morphology
Species: Mus musculus
Database: Mouse Genome Informatics, Mammalian Phenotype annotations of single-gene genotypes
Description: any structural anomaly of the compound membranous cytoplasmic organelle of eukaryotic cells, consisting of flattened, ribosome-free vesicles arranged in a more or less regular stack; Golgi apparatus processes proteins produced on the ribosomes of the rough endoplasmic reticulum; such processing includes modification of the core oligosaccharides of glycoproteins, and the sorting and packaging of proteins for transport to a variety of cellular locations
Identifier: MP:0011743
Synonyms: abnormal Golgi complex morphology; abnormal Golgi ribbon morphology
Parent terms: is a abnormal intracellular organelle morphology
Child terms with annotated genes: abnormal Golgi stack morphology (4)

Genes whose perturbation gives this phenotype (19):
- Ct55 (cancer/testis antigen 55): Ct55<em2Xdzg>/Y PMID:36481789
- Yif1b (Yip1 interacting factor homolog B (S. cerevisiae)): Yif1b<tm1.2Ics>/Yif1b<tm1.2Ics> PMID:26077767
- Uso1 (USO1 vesicle docking factor): Uso1<Gt(AW0562)Wtsi>/Uso1<Gt(AW0562)Wtsi> PMID:23185636; Uso1<Gt(YTA025)Byg>/Uso1<Gt(YTA025)Byg> PMID:23185636
- Fads2 (fatty acid desaturase 2): Fads2<tm1Mtna>/Fads2<tm1Mtna> PMID:21653892
- Orai1 (ORAI calcium release-activated calcium modulator 1): Orai1<Gt(XL922)Byg>/Orai1<Gt(XL922)Byg> PMID:26969191
- Fyco1 (FYVE and coiled-coil domain containing 1): Fyco1<tm1.2Arte>/Fyco1<tm1.2Arte> PMID:35343376
- Col1a1 (collagen, type I, alpha 1): Col1a1<Aga2>/Col1a1<+> PMID:22589248
- Tmed10 (transmembrane p24 trafficking protein 10): Tmed10<tm1Mjo>/Tmed10<+> PMID:10660306
- Npc1 (NPC intracellular cholesterol transporter 1): Npc1<m1N>/Npc1<m1N> PMID:15465426
- Pfn4 (profilin family, member 4): Pfn4<em1Hsc>/Pfn4<em1Hsc> PMID:35950913; Pfn4<em2Hsc>/Pfn4<em2Hsc> PMID:35950913
- Coro7 (coronin 7): Coro7<tm1a(EUCOMM)Hmgu>/Coro7<tm1a(EUCOMM)Hmgu> PMID:27143109
- Pfn3 (profilin 3): Pfn3<em1Hsc>/Pfn3<em1Hsc> PMID:34869336; Pfn3<em2Hsc>/Pfn3<em2Hsc> PMID:34869336; Pfn3<em3Hsc>/Pfn3<em3Hsc> PMID:34869336
- Vps13b (vacuolar protein sorting 13B): Vps13b<tm1.2Ics>/Vps13b<tm1.2Ics> PMID:31218450
- Atp2c1 (ATPase, Ca++-sequestering): Atp2c1<tm1Ges>/Atp2c1<tm1Ges> PMID:17597066
- Ap5z1 (adaptor-related protein complex 5, zeta 1 subunit): Ap5z1<tm1(KOMP)Wtsi>/Ap5z1<tm1(KOMP)Wtsi> PMID:30930081
- Gorasp2 (golgi reassembly stacking protein 2): Gorasp2<tm1.1Maal>/Gorasp2<tm1.1Maal> PMID:28617811
- Golga2 (golgin A2): Golga2<tm1.2Baos>/Golga2<tm1.2Baos> PMID:28028212; Golga2<tm1.2Baos>/Golga2<tm1.2Baos> PMID:28055014
- Tbc1d20 (TBC1 domain family, member 20): Tbc1d20<bs>/Tbc1d20<bs> PMID:24239381
- Rfx2 (regulatory factor X, 2 (influences HLA class II expression)): Rfx2<tm1.1Wrth>/Rfx2<tm1.1Wrth> PMID:26162102; Rfx2<tm1.2Wrth>/Rfx2<tm1.2Wrth> PMID:26162102

Further genes annotated to more specific terms (1):
- Gorasp1 (golgi reassembly stacking protein 1)
